microRNA: hsa-miR-204-3p
Species: Homo sapiens
Database: DIANA-TarBase v9

Targets supported by HITS-CLIP (48):
- ANKHD1 (ankyrin repeat and KH domain containing 1)
- ANKHD1-EIF4EBP3 (ANKHD1-EIF4EBP3 readthrough)
- ANKLE2 (ankyrin repeat and LEM domain containing 2)
- ASAP2 (ArfGAP with SH3 domain, ankyrin repeat and PH domain 2)
- ATR (ATR checkpoint kinase)
- BAP1 (BRCA1 associated deubiquitinase 1)
- CACHD1 (cache domain containing 1)
- CELF1 (CUGBP Elav-like family member 1)
- CHST3 (carbohydrate sulfotransferase 3)
- CLIP1 (CAP-Gly domain containing linker protein 1)
- CSGALNACT2 (chondroitin sulfate N-acetylgalactosaminyltransferase 2)
- CZIB (CXXC motif containing zinc binding protein)
- DDR1 (discoidin domain receptor tyrosine kinase 1)
- ENSG00000285130
- EP400 (E1A binding protein p400)
- EPB41L2 (erythrocyte membrane protein band 4.1 like 2)
- GALNT7 (polypeptide N-acetylgalactosaminyltransferase 7)
- GGNBP2 (gametogenetin binding protein 2)
- GPATCH11 (G-patch domain containing 11)
- GPATCH8 (G-patch domain containing 8)
- GPRC5B (G protein-coupled receptor class C group 5 member B)
- GRB10 (growth factor receptor bound protein 10)
- HECTD1 (HECT domain E3 ubiquitin protein ligase 1)
- HMG20A (high mobility group 20A)
- HTD2 (hydroxyacyl-thioester dehydratase type 2)
- LAMP1 (lysosome associated membrane protein 1)
- LMNB1 (lamin B1)
- MAPK8IP1 (mitogen-activated protein kinase 8 interacting protein 1)
- ONECUT2 (one cut homeobox 2)
- PDCD10 (programmed cell death 10)
- PHF12 (PHD finger protein 12)
- PROX1 (prospero homeobox 1)
- PSD3 (pleckstrin and Sec7 domain containing 3)
- PTPN21 (protein tyrosine phosphatase non-receptor type 21)
- RCOR3 (REST corepressor 3)
- RPP14 (ribonuclease P/MRP subunit p14)
- SALL4 (spalt like transcription factor 4)
- SAMD4B (sterile alpha motif domain containing 4B)
- SEC24C (SEC24 homolog C, COPII component)
- SERINC5 (serine incorporator 5)
- SLK (STE20 like kinase)
- TENT5C (terminal nucleotidyltransferase 5C)
- TIAL1 (TIA1 cytotoxic granule associated RNA binding protein like 1)
- UBXN7 (UBX domain protein 7)
- WDR48 (WD repeat domain 48)
- XPOT (exportin for tRNA)
- YME1L1 (YME1 like 1 ATPase)
- ZKSCAN1 (zinc finger with KRAB and SCAN domains 1)

Targets supported by Luciferase Reporter Assay, Western Blot (1):
FN1
